extracellular vesicle biogenesis (GO:0140112)
Homo sapiens, miEAA, GO Annotations indirect mature

microRNAs (4):
- hsa-miR-32-5p
- hsa-miR-326
- hsa-miR-324-3p
- hsa-let-7d-5p
